# GDP-mannose metabolic process

Organism: Mus musculus
Source: Gene Ontology annotations
Aspect: biological process
Evidence codes: IEA electronic annotation; IMP mutant phenotype; ISO sequence orthology; ISS sequence or structural similarity

The chemical reactions and pathways involving GDP-mannose, a substance composed of mannose in glycosidic linkage with guanosine diphosphate.

Genes annotated directly (5):
- Gfus (GDP-L-fucose synthase): involved in, IEA; ISO
- Gmds (GDP-mannose 4, 6-dehydratase): involved in, IEA; ISS; ISO
- Gmppa (GDP-mannose pyrophosphorylase A): acts upstream of or within, IMP PMID:33755596 | involved in, ISO
- Gmppb (GDP-mannose pyrophosphorylase B): involved in, IEA; ISO
- Guk1 (guanylate kinase 1): involved in, ISO

Further genes annotated to more specific terms (5):
- Hk1 (hexokinase 1)
- Mpi (mannose phosphate isomerase)
- Pmm1 (phosphomannomutase 1)
- Pmm2 (phosphomannomutase 2)
- Slc35c1 (solute carrier family 35, member C1)

Identifier: GO:0019673
Synonyms: GDP-mannose metabolism
Parent terms: is a nucleotide-sugar metabolic process
Child terms with annotated genes: GDP-mannose biosynthetic process (6); 'de novo' GDP-L-fucose biosynthetic process (3)
